Organism: Homo sapiens
Source: miEAA, miRTarBase mature

microRNAs (4):
- hsa-miR-335-5p
- hsa-miR-582-3p
- hsa-miR-582-5p
- hsa-miR-92a-3p

microRNA set: KCNC1
